# mast cells

Organism: Mus musculus (genes given as human orthologs)
Source: Harmonizome dataset BioGPS Mouse Cell Type and Tissue Gene Expression Profiles
Set type: cell type or tissue
Association: gene-cell type or tissue associations by differential expression of gene across cell types and tissues
Measurement: gene expression by microarray

High expression (1423):
INKA1, ITGA2B, CCDC174, FCER1A, SLC18A2, CCDC71, RADX, UTY, SAMSN1, SERPINB1, RIN3, NAT9, RFC2, RAB27B, RGS1, RPAIN, CD200R1, AP5Z1, IL3RA, P2RX4, POLN, DENND1C, MS4A2, RASGRP4, P2RY14,
INPP4B, DIAPH1, CD244, CPA3, OSM, TPSG1, WHR1, TESPA1, CST7, GP5, PIK3IP1, TUBA8, RGS12, RGS18, CUEDC1, CSF2RB, ARHGAP20, IL4R, GFI1B, SLC38A12, GP1BA, DUSP23, TMEM273, TMEM154, RPRM,
MCTP1, LPAR6, FUT7, LCP2, LAT2, CHAF1B, IL10RA, SPNS3, SGSH, INPP5D, FOXB2, MRGPRX1, NFE2, SCIN, ST8SIA4, RNASE6, OIT3, IKZF2, SPN, BMP7, TUSC1, GCC1, CD69, UBA7, FSCN2,
TDRD3, OR13C8, PLSCR4, ADAMTSL3, CXCL9, ZNF236, MTERF1, FBXO4, TAL1, NAGA, SLC30A2, BATF, DAPP1, TKTL1, TNFSF14, CASP9, UNC13D, RAB19, NDST2, BTK, HAVCR2, CD200R1L, A4GALT, ZBTB9, ARAP3,
CD274, RIT1, FAM32A, PIGK, CSF2RBP1, MLH3, ANGPT1, RAB44, PTPRG, PIK3CD, ARHGAP6, EEF2K, VAT1, STXBP5, IL6, IL4, DTX4, GZMB, TMEM9, RUNX3, NAIP, CCR1, ST3GAL2, ADPRM, SOCS1,
ABHD15, ARHGAP18, RFXANK, ALOX5, GATA2, GATA1, KDM4B, VWA5A, RAB37, RAB38, TMPRSS7, COMMD7, OR52R1, ADGRG3, GPR34, CD300LF, CMA1, GNGT2, OR51B6, PTPN7, GPR171, TRIM72, TRPC6, PDE1C, GSKIP,
ATXN1, CCNJ, SLC7A8, MDP1, KIT, STXBP2, STK11, EMILIN2, PLEK, PSEN2, LRP12, FES, TMEM50A, MDGA1, OR4K2, CCDC22, PPIL3, ALOX5AP, CAPZB, BHLHE40, ERG, OSBPL5, DTNBP1, CD55, EFCAB14,
SUSD5, SNAP23, TSPAN13, NAMPT, PRKCA, VPS39, TOP1, RFX7, RNF130, PRDM10, HSCB, IER3, MTSS1, TMTC2, TASP1, KCNJ8, ARSK, CSNK1G2, SWI5, PIK3C3, CSNK1G1, PTPRE, HMGCR, RSPRY1, PIP5K1B,
FNIP1, DHRS3, TAOK3, TOR4A, PLSCR1, UBE2R2, PTGER4, NT5C3A, VPS26A, NEK7, LAMTOR5, HTATIP2, RBM43, NEK9, RBL2, PAXBP1, TRAPPC6A, PATZ1, MPC1, F2R, MAGOHB, ITCH, CCDC177, TRAPPC11, POLR1H,
TMEM128, FANCL, NTMT2, SNW1, AP5M1, CTSD, TPTE2, AGO4, MAP3K2, PCYT1A, REXO2, SDF4, LPCAT3, LENG1, OSBPL8, GATD1, PARP4, MEPCE, INPP5B, FTH1, MOSPD2, AHR, CORO2A, GCNT1, PIK3CG,
UBASH3B, IDUA, SLC26A11, VPS18, ACKR1, STARD4, VCF1, NUCB1, DERL1, RNF166, MAD2L1BP, CD63, PTPN9, PLGRKT, ZFAND6, ONECUT3, SFXN3, STX4, WDR81, SPSB2, TEN1, VOPP1, SETD1B, CD47, CCDC32,
PSMD10, ZNF18, ULBP1, MAOB, CAMK1, NHSL3, AGPS, CITED2, LILRB4, SLC61A1, RNF6, UCK1, PECAM1, BBC3, LRRC8C, SNAP29, ENAH, RAP1A, POLR3C, SLC12A6, PADI2, CSGALNACT2, SLCO4A1, NABP1, CEP170,
FAHD2A, RAB32, NAGK, LAPTM5, LEMD2, LIN37, GPR108, COBL, USP24, RABEP1, CCDC122, FUCA2, SIRT5, FAM114A2, PNPLA7, LOC100652824, PLXDC2, AHRR, GLIPR1, SLA, PDP2, EPHA5, GRIN3B, LYL1, MAB21L1,
IL33R, GCH1, NUDT16, ADORA3, GRK5, GP9, DNAH12, TRERF1, CCL22, REC8, CHN2, HS3ST1, SLC68A1, TMEM51, LPXN, PTGDR, BMP2K, PIK3R6, DISP1, OR2H2, SYTL3, CCDC166, SDSL, PPP1R3G, AIPL1,
GRIN2C, MMP27, SMIM3, TACC1, RAPSN, HAUS2, GFI1, ESPN, GIMAP5, TNFSF12, ORAI3, ALS2, IRAK4, MITF, RENBP, TNFRSF13B, PALM2AKAP2, LTC4S, P2RY1, NXPE4, TNFRSF18, PRRG2, FCGR2A, PDZK1IP1, CYP11A1,
LECT2, CDKN2A, TARM1, LSM10, ADORA2B, MYL10, SLC2A6, POFUT4, PCDH15, MNS1, KCNG3, PDZD2, MYB, AP4B1, SLC52A3, CORO7, ZNF319, GLB1, TECPR1, BRK1, IFNLR1, SLU7, CHST3, CMTM7, ARHGEF33,
NQO1, CRHR2, EIPR1, ZBTB7A, NDUFB8, DNASE2B, ARHGEF37, NEURL3, ANKRD13A, PIGZ, FAM111A, ADCK5, RSF1, DNAJC4, CCDC12, GCM1, BCL10, ABRAXAS2, RMND5B, IER2, TMEM219, DUSP4, ZNF710, PAPLN, ZFP91,
OAF, C19orf81, MICAL1, RGS13, SYNGR1, BAX, CETN2, PANK2, ART1, CLINT1, LYRM9, FBXO7, FAM50A, ERF, RTRAF, POLR3GL, NSUN6, DDX47, SMAD1, MINDY1, FLI1, PRG1, TAFAZZIN, MID1, ERI1,
UBTF, MACO1, RXFP3, FBXO46, FAM174C, FRMD4A, LIPT2, PPP1R18, B4GALT7, RYR2, CYBC1, MAPK14, MOB3A, PAFAH2, ZHX1, RAB33B, NDUFA6, VPS52, CCDC134, SLC35H1, HEATR5A, SLC10A3, GMPR, FER, CD70,
UNC119, POLD4, GOPC, CEP131, SNX12, LYZL6, CCDC59, YME1L1, CD33, CD34, GPRIN2, ORMDL1, TNFAIP8, PLCD4, NCF2, AZI2, SELENOI, MAN2B2, ZFAND2B, OXA1L, AOPEP, UBE2A, CHST11, EIF3E, SLC38A10,
FYB1, AGTRAP, SLC15A4, TAP2, KDM5D, ATXN7, RETNLB, ACER3, CCDC87, AGGF1, RAB29, HCFC2, C15orf40, CERK, ANP32A, UBE2E1, SPG21, BAD, UBXN7, YTHDF2, RB1, SEMA4D, ASPSCR1, GJA10, OR4K1,
METTL18, PILRB, OR51E1, LRMDA, ETV6, PRKAG1, UBN1, TTC1, RSU1, TMEM61, TUT7, ZIC2, GPATCH11, GM2A, SLC4A7, DGUOK, FCER1G, SLC25A10, BRPF3, ID2, FKBP15, GAS7, ASPH, NSUN3, RELL1,
SIRT3, CPNE2, COMMD4, SCO1, MAF1, COPS9, SAT1, TIAM1, TTC39B, CHMP1B, CCDC28B, TLE2, CARD19, TRAPPC13, F12, SLC33A2, HHEX, ITPRIPL1, DNAJC28, PPP1R35, OPTN, BCL2, CTSG, RETN, VWF,
HS6ST1, ITGB7, AVIL, ABHD12B, ZC3H6, LAIR1, MAMDC2, GAB3, HGFAC, SEC22C, SCP2D1, TIMM10B, RIOK1, ANPEP, AMIGO3, CPAP, IKZF4, MYO1F, ZFAND4, APOBR, TMEM71, HCST, DNTTIP1, TRPV2, REL,
OR52W1, SLC16A7, CCDC61, DPEP2, CCRL2, CD300LD, NXPE3, CHPF2, CALCA, GDF15, GPSM3, SUOX, C3AR1, TAF6L, CNR2, CYTH3, SHPK, CSN3, LRGUK, ZMYND8, SYT15, NKPD1, CARMIL1, SERTAD3, VWA1,
NIBAN1, TIPARP, DENND4C, ESR1, ADK, EZH1, ZNF787, SMAD2, TIMM29, ANKRD12, GDAP2, NR2E3, RIPOR1, CDK13, OR9Q2, RNF113A, KCNE3, GLTPD2, NELFE, PISD, ERCC4, KLF6, PXDC1, BIN3, HTR4,
OTOS, LRRC1, ADAM18, HECTD3, EXO5, OR9K2, ELOVL7, GMFG, IHO1, ADGRE5, RBM12B, PDK3, TSSK2, ZNF91, MESP2, HELT, GOLGA2, RRAGC, PTGS1, PROK1, ENTPD7, CCR8, ARID4A, EXOC3L1, DGKI,
DOCK10, LILRB3, ADAM7, CDK9, HERPUD2, CLIC1, DDIT3, TMEM132D, GFOD1, ARAP1, PRPF18, PLA2G15, TTYH2, CHKB, RPL41, ELMOD2, ALPI, HEXA, CPA5, CRP, GOLT1B, WNT16, ATP6V1E1, OR5C1, LRRTM3,
DNAJA4, SMARCC2, SLC66A3, CLEC1A, PDZD4, GLT6D1, CREG1, CHSY1, OR4M1, DSTYK, KXD1, STK4, FGL2, KCTD19, HSPBAP1, CEACAM16, MTMR3, OR9G4, GALNT6, SCNM1, DOCK11, EP300, PWWP2A, RPS6KA2, ABCC1,
COMMD5, PRUNE1, HIVEP3, ADGRG5, PRKACB, DCTN6, GTF2H1, NCOA5, ANKRD28, ERO1A, NIBAN2, CHST12, CR1L, JRKL, CUTC, TNFRSF14, MNT, CHFR, EAPP, TRIM47, USP26, PUDP, SERINC3, KMT2E, LAMTOR4,
TAX1BP1, ZMAT5, SEMA4C, CTU1, SOAT1, RUFY1, IQGAP1, VIPAS39, ATF1, SPMAP1, CAPN5, TXNDC11, CRYGS, CRADD, RTL1, RBM7, TMED10, BTG1, ARMC5, SYPL2, ALDH2, BTBD17, TYK2, ARPC5, PTGR3,
IFI44, TMEM160, S100Z, FAM117B, OR2L2, MAP2K5, STAT2, MRPL24, LAMTOR1, PARP16, RNF139, GAPDHS, METTL6, RGS3, DDX6, IRF2BP2, H2AC1, SCYL1, AAR2, RGS10, B4GALT1, RNF135, OR7C1, PHETA2, SOCS4,
FOXP3, TSACC, GNAT3, DELE1, C21orf91, SLC35C1, ATG4A, OSTF1, LRRCC1, STAP1, CHMP2B, IL18R1, SLC45A3, NARF, UBR2, GNA14, NMB, DNASE1L1, OTOP1, LYN, P2RX1, FOXRED2, CNTLN, TASL, JAK1,
BTNL10P, STK11IP, ELANE, ABHD1, TICAM1, FRMPD1, TXK, TRIB3, RASSF2, TRIM45, FBXW4, B3GALT4, TNFAIP3, TGFB1, SHCBP1L, CCL2, CCL3, ATP8A2, SBNO2, CD93, FAM3B, MLPH, FGGY, CREB3L1, MOCOS,
GAPT, IGH, B3GALNT2, TMCO6, GALNT9, AFF1, CCDC117, NCKAP1L, STAT4, TP53TG5, CALCB, ANO7, STARD9, C5AR2, CUL9, WASHC4, RNASEL, GCLM, RELT, SF3B6, GJA5, BNIP2, SPATA13, FLCN, AFG2A,
USP44, GRM4, SUPT4H1, PTBP3, KCNH6, MKNK1, OGFOD2, CISD2, TBCEL, HOXC4, STX8, DOCK8, ZNF784, GMPR2, NSDHL, CABIN1, IP6K1, NIM1K, USP4, H1-5, ZCCHC10, NGLY1, DNAJC30, FGD2, IQCF3,
HSF2BP, PRKAB1, ZNF316, GOLGB1, PCMTD1, CUTA, PROX2, CRCP, RPS6KA1, MANBA, TRPM5, CAPZA2, IFT70A, EVI2A, FGF23, LYPD4, TBC1D22B, L3MBTL3, RCOR3, HNRNPH2, IFT52, TBCA, NCOA4, STRM, CIMIP1,
RPAP2, FEM1A, TK2, C2CD4B, STT3B, MBOAT1, C16orf54, PROKR1, TRMO, MYD88, POC5, KHDRBS1, UTP25, SLC20A1, IQCF5, AMN1, STX11, LXN, RBM5, GPN2, HACD4, KCTD2, NEU1, TBC1D2, BCAP29,
RNF20, ZNF426, OR2AG2, C3orf52, VPS37B, TNFSF10, CD300A, TREX1, RCE1, THUMPD2, TRIAP1, GRIN2D, PLEKHO2, MMEL1, SPTLC2, ARL13A, ZNF521, ZDHHC4, SHISAL2B, FBXO9, TTC28, GGNBP2, PYGO2, TTLL3, ZEB2,
MAP4K4, C9orf50, TSSK6, SRGAP2, MRPL3, QRICH2, RCOR1, ZNHIT2, SLC17A5, RPL10, STAMBP, TRAPPC1, FRYL, OR8H2, ENOX2, IZUMO4, ABCA7, LEPROTL1, MLEC, ARPC1B, PPM1H, VMP1, BAZ1A, CHRNA10, TMEM203,
GYPC, TSPAN3, ZFYVE27, CCDC71L, TALDO1, CIBAR1, GBP7, PTPN12, MTIF2, RPL36, CFAP418, NCF4, BRAP, GSTM4, RUSC2, TECPR2, EMP3, EEFSEC, DEPDC1B, TRAPPC4, OXSM, NDST3, FAM50B, TBC1D8, SPINK2,
TRMT1L, ITM2C, TERF2, AFF4, PER1, TIGD2, ITPRIPL2, CFP, AGAP1, BLVRA, DOK3, PDXK, NTNG1, BLM, POLI, FBXL8, TMUB1, TIPE2, NRIP3, AQP9, KCNK5, ZNF394, NLRP5, G6PC1, NRROS,
LRRC56, LYRM7, TLR4, ITPR2, BLOC1S5, SUSD3, WDTC1, LAT, GCFC2, PKN3, UQCC3, DNAJB14, LRIF1, HEATR5B, RHOG, ZNF341, ARHGAP25, HTR5A, TPBGL, PPP1R11, BIVM, PTP4A2, TRIM65, LRATD2, GTPBP3,
WWP2, TRAPPC3, AIM2, KBTBD4, RNF128, FLOT1, SOS2, NAAA, TEX35, GABRR1, CUX1, BCAP31, BCR, DRD3, GLCCI1, HRH2, CORO1B, TAF15, IP6K3, PYGL, WIPF1, RSBN1L, ECM1, ARL11, STPG2,
HDGFL3, GABRA6, TMEM64, SLC4A9, MBD1, BAK1, YIF1A, STRIP1, TP53I13, PRKAR2B, CCN6, ZNF583, ZGPAT, KIF24, DNAJB8, PDCD1LG2, SYNGAP1, SNX14, CEP126, ERICH6, RAC2, SQSTM1, MCU, FHIP2B, CARD11,
ANKFY1, TMEM18, GAS2, DHX8, MYO1H, RPS23, SEC11C, NSD3, NCEH1, MBOAT7, PEAR1, GAST, TBCK, ZBTB37, RNF111, BTN1A1, CSF1, ZNF560, UCN, COPZ1, USB1, IRF2, PIAS3, ZNF830, RAB8B,
NUB1, URAD, CTDSP2, SERPINA11, EAF1, GLMP, ENPP4, HEXB, PPP6C, C6orf62, CAB39, ARL5A, NPAT, MBD4, ADARB2, C4orf33, E4F1, PRKCD, RECQL, GSE1, NELFA, CHMP5, PTDSS1, KHK, BRI3,
CDK5RAP2, CELF5, JDP2, INVS, TADA1, SPATA22, C1orf105, SETD7, MORN3, CCDC93, GPX4, RPL36A, LSM14A, SLC35A2, VAV1, ALDH4A1, ZNRF2, ZZEF1, ELOVL1, CATSPER3, CHD3, ANKRD49, SAFB2, DCLRE1A, STAT5B,
RRH, TOP2B, MON1B, MEIS1, CFAP97, PDE4D, ARPC3, MOB3C, MACROD2, NUPR2, AACS, C2CD5, BTBD16, YIPF3, ABCG8, ZNF697, FAM3C, KCNF1, ACBD6, RLIG1, ZMYM5, RPL23, CYP39A1, SH3GL1, SLC6A12,
FTCD, ATP2A3, MTNAP1, CRNN, UHRF2, SORD, S100A13, ADI1, ERG28, PXT1, ASCC1, HLA-E, IRAK2, ZBTB22, TYROBP, OPTC, EQTN, NOX3, BIRC7, MFGE8, COX7A2L, PPWD1, CCDC81, BRD2, ATP6V1F,
ADGRF3, SSR1, CC2D1B, XPR1, RCHY1, IDI1, FLII, DNAJC1, PLPP4, ORAI2, OPN4, PRIMPOL, EPG5, TXN, CDYL, NCBP3, STYK1, ABHD14A, WTAP, EFR3A, NEUROG2, DDA1, EIF2B2, GCSAM, BMPR1B,
PFN3, RNF169, RASA3, RNF19B, FAAP20, ZBTB8A, RCBTB2, WAS, RSPH9, SPMAP2L, STK10, CCDC88B, CD37, DEF6, PFKFB4, IKZF1, ARRDC2, LFNG, MVD, IRAG1, MON1A, PGA5, SOAT2, SPI1, DDC,
ACAP1, PLAU, DOK1, CITED4, NME7, GORAB, HTR1D, OR4L1, PYGO1, HPS5, CNPPD1, FRRS1, CDH23, EPHA8, KLC1, MUC13, ARHGAP17, LEFTY2, DDAH2, FNBP1, NPL, PAX9, ALDH16A1, OR10A2, FASLG,
NPFFR2, GVINP1, SPINT4, MIPOL1, ACTMAP, PBX2, AGAP2, SPECC1, HDAC10, ANKRD52, PLG, SLC5A3, NAA40, SLC36A1, CYTH4, MAGEA4, PIH1D1, THAP1, BAAT, ZMYM2, VEZF1, SELPLG, BEND7, RBM34, TSHZ1,
OR52A5, ATP11B, TSPAN4, DDX28, CDC26, RESF1, MLKL, SLC22A25, HRK, AMBP, ARHGEF39, NSUN4, OR1J4, PDCD6, OR4D2, CRLF3, TEX264, C9orf85, FBXO30, KCNS1, GPR157, FGFR1OP2, SGF29, LAMTOR3, S1PR2,
RBPJL, SLC27A6, RASGRF2, KATNA1, INO80D, BAG5, PNRC1, FAF2, PHF8, TNIP3, MSN, SLC35D2, OR10K2, DPM3, WDR89, ULK3, DDX41, UCHL5, TRIT1, ANKRD33B, LNPEP, CENPO, IL12RB1, IL1RAP, RPIA,
OR2D2, CTSE, VMA22, CHMP1A, WDR53, ACAT1, CIMAP1A, ABHD18, ZP1, SLC4A1AP, EVA1C, IGFBP5, PRSS37, WDPCP, KIAA1549L, EPX, KRT31, TSGA10, ANAPC2, SLC26A2, PHAX, ATP8B3, GPR139

Low expression (201):
OR51M1, JMY, HOXD3, USP46, RXRG, PAK6, DRC1, NOS1, BEST1, TCEAL6, INTS9, CNGA3, CRYBG1, ZCCHC2, WDR18, RFX2, NUTF2, MMACHC, CERS3, COQ7, LDB2, BAHCC1, EVX2, FKBP1A, CSF2,
SMAD3, TMEM52, RSPO4, MED25, UBASH3A, SBF2, ISG15, FMC1, MRPL4, SIPA1L1, STYXL2, C16orf89, C9orf72, NECAB2, CXCL14, TPM4, SUSD2, SH3GL3, MPRIP, ARHGEF15, PIK3CB, PTK2, HNRNPH3, PDGFC, TLCD4,
UBLCP1, SRSF10, ALDH1L2, RERG, GGT1, MARCKS, ADCY9, POU6F1, RHBG, NAA25, ARSB, POLD2, ZNF326, M1AP, RCN3, SLC46A3, EIF1AY, SLC44A1, RHBDL1, BRMS1L, FNDC3B, LYNX1, ZHX2, CCDC169-SOHLH2, IL6ST,
ARL15, VANGL1, ANGPTL1, LGMN, LGR4, LYPLAL1, MB, ELAPOR1, IDH3A, CACNG8, TFRC, SELENOW, ARL4D, GLG1, ACVR2A, BMP8A, BUB1B, STAG1, TMED7, RBBP7, SARS1, LRP1, GFRA1, SLC25A29, LRRC42,
MAFB, TTI1, GDF1, PGAP4, RAB5IF, DENND2A, IFT43, STPG4, NEUROG1, CYTL1, EPHX2, WNT7B, CLUH, TGM4, FNDC10, NUDT8, SGPP1, CLYBL, ZFP41, PTCH1, ASS1, LRTOMT, AQP5, MECR, PDE4A,
SERPINF2, RANBP6, CASKIN2, PEX10, MYO7A, ADGRV1, SFXN5, DLL1, IER5L, RAMP2, IZUMO1R, SCPEP1, ALPL, SUV39H2, MARCKSL1, EIF1, SLC12A2, WWP1, ATP1B2, ZDHHC2, GPR20, URGCP, ANK1, SPRED2, CCK,
USP10, SMTNL2, ERRFI1, SLC30A4, VPS29, HDAC11, MPHOSPH8, SERPINH1, PTRHD1, CNOT12, MYO9A, MAGED1, UBAP2, PDGFRA, RPUSD1, GPNMB, CILP, ARHGAP32, PTP4A1, POLM, DYSF, PRXL2C, FMNL2, GPD1, SAMD15,
SLC25A33, SMPD4, APP, SULF2, MRPS10, ATL2, PLPP3, HCFC1, DAB2IP, ABCA3, VAV3, MCRIP2, STARD10, DPCD, TFE3, GLIS1, OR4C16, CNN3, TENT4A, URM1, CLDN17, PLAGL1, UBQLN1, FBXL5, TMTC4,
IL17RB
